Organism: Caenorhabditis elegans
Source: GTRD 18.06
Method: at least one ChIP-seq meta-cluster of the factor in the promoter, -1000 to +100 bp from the transcription start site

Bound genes (440):
21ur-10474, 21ur-11431, 21ur-11631, 21ur-12279, 21ur-13616, 21ur-13751, 21ur-138, 21ur-14318, 21ur-14704, 21ur-14806, 21ur-15317, 21ur-328, 21ur-366, 21ur-4109, 21ur-4706, 21ur-6137, 21ur-78, 21ur-9650, acdh-9, acin-1, act-5, adh-1, agt-2, AH9.7, ahcy-1,
akap-17A, apb-1, atad-3, atp-1, B0393.10, B0410.3, bag-1, C04A11.t1, C05C10.3, C06A1.9, C06A5.3, C07H6.2, C07H6.9, C08E8.12, C08F8.13, C08F8.9, C10F3.15, C14F11.14, C16B8.3, C16B8.t1, C16D9.11, C17C3.1, C17C3.22, C18A11.13, C18C4.17,
C24G6.10, C24G6.12, C24H12.4, C27F2.9, C30C11.14, C30E1.9, C34B7.1, C34C12.2, C34C12.8, C36E8.11, C37A2.8, C47E8.4, C53C7.t1, C53C7.t2, C56C10.15, cap-2, cbp-1, cct-1, cct-8, cdc-48.1, cdc-6, cdk-5, cert-1, cfim-1, chmp-7,
citk-2, cls-2, clsp-1, clu-1, cmtr-1, cox-5A, cox-6B, cpt-2, crh-1, ctf-4, cyc-1, cyc-2.1, cyn-1, D1005.10, D1005.4, D1007.20, D1007.22, D1046.6, D1046.t1, D2021.5, D2021.6, dad-1, ddp-1, dhs-25, dnj-12,
dnj-13, dnj-19, dnj-9, dnsn-1, drap-1, drr-2, E02D9.1, ears-2, ech-6, eef-1A.1, eef-1G, eef-2, eel-1, eelo-2, efl-1, egas-1, egg-5, egl-30, eif-2Bgamma, eif-3.B, eif-3.C, ekl-4, emb-1, enee-1, epg-7,
F01D5.12, F01D5.14, F01G4.6, F02E9.5, F09B9.8, F09E10.10, F09E10.14, F09E5.3, F10E9.4, F10E9.5, F10E9.7, F11C1.1, F13H8.2, F16G10.6, F21D5.7, F25B4.4, F26F4.14, F32A11.1, F32D8.13, F35F10.10, F36A2.9, F40F9.15, F44E5.4, F44E5.5, F44E7.9,
F46B6.15, F48A11.4, F54C9.12, F54C9.14, F54D5.22, F54D5.9, F54E7.10, F54E7.11, F55A11.1, F55H12.7, F56F3.10, F56F3.11, F57A10.2, F57B10.17, F58G1.11, F59A6.11, F59C6.15, F59C6.18, F59C6.19, fbxa-90, fbxb-58, fbxb-72, fbxb-85, fbxl-2, fdx-2,
fust-1, gmps-1, gpap-1, H06I04.8, H06I04.9, H41C03.3, hach-1, haf-3, hex-3, his-37, hmgs-1, hpr-17, hrpu-1, hsp-1, hsp-110, hsp-3, hsp-60, hsp-90, hsr-9, htz-1, icd-1, icd-2, ifet-1, iff-2, imb-3,
ins-39, ints-4, jmjd-4, K01G5.10, K02F2.11, K07A9.5, K07C10.2, K07C10.6, K08F11.7, K10D2.5, K11H12.12, K11H12.13, K11H12.8, K12H4.5, kars-1, kat-1, kbp-4, kel-3, kin-14, knl-3, larp-1, lgg-2, lig-4, lin-53, lin-54,
lin-9, linc-78, linc-84, linc-92, mcrs-1, mdt-19, mdt-6, mekk-3, mes-2, mev-1, mex-1, mig-5, mir-1831, mir-353, mir-354, mir-5549, mog-4, mrpl-45, mrps-28, mtx-1, ndab-2, ndk-1, nduc-2, nduf-11, nhl-2,
nhr-142, nhr-47, nhr-58, nhr-68, nmad-1, nol-58, npp-3, nra-2, nrde-2, nspc-17, ntl-11, oac-14, par-2, pcaf-1, pcn-1, pde-12, pdhk-2, pdtf-1, pfd-1, pfd-6, phm-2, pkhm-2, plp-2, pms-2, pro-1,
prp-19, prp-40, puf-9, R06C1.4, R107.5, R10E11.10, R12C12.13, R12C12.6, R144.16, R160.11, rab-18, rab-7, ran-5, rbg-1, rde-2, rfc-4, rncs-1, rpa-2, rpb-11, rpl-11.2, rpl-12, rpl-15, rpl-18A, rpl-23A.2, rpl-24,
rpl-3, rpl-35, rpl-36, rpl-7A, rpn-3, rpr-1, rps-10, rps-12, rps-14, rps-15, rps-19, rps-20, rps-27A, rps-28, rps-3A, rsl-24D1, rsr-1, sap-140, scc-2, scpr-1, sdha-1, sec-61.B, sec-61.G, serp-1.1, set-16,
set-21, set-26, simr-1, ska-1, ska-3, slc-25A42, slrp-1, sls-2.1, sls-2.2, sls-2.4, sls-2.8, smr-1, snrp-3, spe-48, spgt-1, sqd-1, srbc-3, srh-16, srh-2, sri-5, srpa-68, srpr-2.2, sup-39, sup-6, swsn-3,
syx-5, T03F7.14, T03F7.8, T06C12.16, T10B5.3, T13C5.6, T23G11.11, T23G11.12, T24B8.12, T24B8.22, T24B8.7, T27A8.8, T28B11.1, T28B11.14, T28B11.17, T28B11.18, tag-280, tag-281, tag-340, tasp-1, tba-2, tbc-6, tif-1A, tim-1, tin-9.1,
tomm-20, top-2, tos-1, trap-3, tre-1, tsr-2, ttc-7, tts-1, ugt-20, uncp-18, usp-39, vha-12, vig-1, vps-32.1, vps-4, vwa-8, W01G7.4, W03C9.5, W03F8.4, W04D2.14, W04D2.7, W06B11.7, W06B11.9, wapl-1, WBGene00195249,
wdr-46, wip-1, wve-1, wwp-1, Y106G6H.16, Y119D3B.12, Y17G9B.5, Y22D7AL.10, Y24D9A.10, Y24D9A.6, Y24D9A.9, Y25C1A.8, Y38F2AR.16, Y39B6A.43, Y39B6A.5, Y40B1A.5, Y41D4B.4, Y41E3.459, Y43F8B.2, Y43F8C.22, Y53F4B.47, Y55F3AR.2, Y57E12AL.1, Y57E12AL.6, Y62F5A.12,
Y65B4BR.10, Y67A10A.14, Y71F9AR.2, Y71H2AM.20, Y75B8A.23, Y94H6A.3, ZC506.1, zip-2, zip-4, ZK1290.22, ZK1290.5, ZK484.11, ZK994.7, ZK994.t2, ztf-7

Factor: nhr-10 (Nuclear hormone receptor family member nhr-10)
